Relations of Homo sapiens PAK4 in MSigDB transcription factor motif sets, through Pathway Commons

PAK4 has its expression controlled by HNF1A; HNF4A; LEF1; NR2F2; PITX2; PPARA; PPARG; RFX1; SP1; STAT5A; STAT6; ZIC1.